Organism: Mus musculus
Source: Enrichr library MGI Mammalian Phenotype 2017
Set type: genes associated with a phenotype

Genes (39):
- Acan (aggrecan)
- Fgf10 (fibroblast growth factor 10)
- Fgfr2 (fibroblast growth factor receptor 2)
- Flvcr1 (feline leukemia virus subgroup C cellular receptor 1)
- Gdf5 (growth differentiation factor 5)
- Gpr161 (G protein-coupled receptor 161)
- Grem1 (gremlin 1, DAN family BMP antagonist)
- Hoxa13 (homeobox A13)
- Hoxd13 (homeobox D13)
- Ift122 (intraflagellar transport 122)
- Kif3a (kinesin family member 3A)
- Lmx1b (LIM homeobox transcription factor 1 beta)
- Mbd4 (methyl-CpG binding domain protein 4)
- Mecom (MDS1 and EVI1 complex locus)
- Med31 (mediator complex subunit 31)
- Mycn (Mycn proto-oncogene, bHLH transcription factor)
- Nabp2 (nucleic acid binding protein 2)
- Pax9 (paired box 9)
- Psen1 (presenilin 1)
- Ptk2 (PTK2 protein tyrosine kinase 2)
- Ror2 (receptor tyrosine kinase-like orphan receptor 2)
- Rspo2 (R-spondin 2)
- Runx2 (runt related transcription factor 2)
- Sc5d (sterol-C5-desaturase)
- Sfn (stratifin)
- Shh (sonic hedgehog signaling molecule)
- Slc39a1 (solute carrier family 39 (zinc transporter), member 1)
- Slc39a2 (solute carrier family 39 (zinc transporter), member 2)
- Slk (STE20-like kinase)
- Sp8 (trans-acting transcription factor 8)
- Tbx3 (T-box 3)
- Tbx4 (T-box 4)
- Tcf7l1 (transcription factor 7 like 1 (T cell specific, HMG box))
- Tdg (thymine DNA glycosylase)
- Tmem107 (transmembrane protein 107)
- TP63
- Ttbk2 (tau tubulin kinase 2)
- Wdr19 (WD repeat domain 19)
- Wnt7a (WNT family member 7A)

Gene set: MP:0006279 abnormal limb development
